Klf4 (Kruppel-like transcription factor 4 (gut)) (part 4 of 5)
Mus musculus, TFLink, small- and large-scale evidence

Targets, continued:
Acbd7, Anapc1, Nutm1, Gm4847, Or9s13, Axin1, Cryba1, Slc12a2, Msi1, Doc2a, Irag2, Gm20604, Lrfn4, Tmem94, Pafah2, Uhrf1, Abhd15, Fnbp4, Eea1, Mndal, Fbxl20, Zap70, Ctxnd1, Emp1, Top2b,
Phf11b, Dab2, Crtap, Psmg4, Nccrp1, Thap12, Nup37, 4930553M12Rik, Dnajb14, Tnfrsf18, Fbxw4, Abcg8, Clec5a, Hoxa1, Tagln, Mmel1, Gm21992, Gm27235, Snip1, Thumpd2, Hnrnpm, B4galt1, Pde5a, Abhd14a, Lvrn,
Naa10, Msi2, Tenm2, Arl11, Foxp4, Vwa8, Atp5mf, Hps4, Rer1, Tmem183a, Ddx59, Ckap2l, Ankrd12, Il6ra, Or10p22, Acp6, Or4f14b, Gnai1, Retreg1, Tmem151b, Epc2, Sema4a, Slc5a5, Asz1, Myl7,
Fam98b, Ano9, Cpne2, Mterf1a, Chpf, Rnf25, Mindy2, Cby3, Hmbox1, Dnah2, Oas3, Cd36, Mageh1, Gstm3, Cdh10, Rnf130, Memo1, Gpr61, Pptc7, Jund, Rassf9, Snapc3, Slc25a24, Vps37d, Rab11fip3,
Ptch1, Vps35, Rpl17, Speer4e2, Stx3, Ipo9, Ddx49, Taf5, Efhd1, Nme6, Fbxw17, Tmem141, Pacsin1, Ece2, Ddx47, Ccdc158, Tmed3, Rnf19a, Zfp36, Zbed6, Echdc3, Rbl2, Slc35b4, Lyg2, Usf2,
Trim39, Ptchd1, Atg7, Ccdc9, Fbln1, Engase, Gas2l1, Clec4a3, Lcmt1, Thbd, Igfbp7, Foxq1, Xkr7, Rtl5, Gnb1l, Ap3m1, Cdc34, Snrpd1, Adhfe1, Trim52, E130114P18Rik, Megf8, Eci3, Sirpa, Penk,
Mfap3, Bsnd, Arsk, Ndufa13, 9130230L23Rik, Erlin1, Ehd2, Cmtr1, Serpinb1c, Psmb7, Stag2, Stoml1, Camkk2, Scnn1a, LTO1, S100a6, Hoxc9, Rps25, Smarcal1, Sike1, Poll, Aspn, Snd1, Pi4kb, Zc3h11a,
Gm37240, Vps11, Dok6, Ticam1, Ro60, Scube3, Akap11, Sphk1, Nat2, Ifitm7, Kansl1, Invs, Upf3a, Polq, Dtx2, Ccdc85a, Mrps17, Rab9, Phf8, Atp6v0a2, Mlec, Slc20a1, AI854703, Maf1, Alms1,
Sema4c, Cirsr, Pomt1, Eif4g3, Calhm2, Rhpn1, Serpinb1a, Lmo3, Tnfsf4, Lhfpl6, Cyp39a1, Npnt, Dhx58, Usp24, Ccl2, Lysmd3, Gstcd, Kif11, Fignl1, Hnrnpa0, Zbtb32, D8Ertd738e, Rack1, Cmbl, Cmip,
Hykk, Acad12, Tafa2, Agbl2, Abcg3, Ntrk1, Vpreb1a, Cxxc1, Egfr, Tbc1d14, Cox11, Tubgcp3, Fos, Mybph, Cx3cl1, Slc22a14, Ccn4, Kdm5c, Zfp105, Fmc1, Psmc1, Chchd7, Slc6a8, Lrrc36, Rwdd2a,
Clec2d, Ubr1, Zfp276, Afap1, Cebpd, Dcp1b, Hectd2, Ranbp1, Saal1, Chd8, Polr3d, Trim35, Dad1, Shcbp1l, Snx27, Robo4, Gch1, Shf, Dnajb12, Khk, Fau, Sack1c, Parp4, Rgs20, Erbb3,
Lrrc75b, Ahnak2, Hsf2bp, Rasgef1a, Hs3st1, Arhgdib, Rbbp9, Aspa, Akr1c12, Ptdss2, Arf4, Unc5a, Pcdhb22, Fgfr4, F11r, Gdpd1, Pcna, Stard9, Ubtd2, Agbl5, Ddah2, Smc2, Lhx4, Rab27b, Trak2,
Pcdhgc3, Dynlrb1, Lonrf1, Ubac1, St6galnac6, Hoxb4, Resf1, Zrsr2-ps1, Zfp597, Kif14, Cox6c, Tspyl3, Alkbh7, Siah2, Ndufaf8, Ivd, Ubap2, Bag3, Wdr55, Lrif1, Cdh16, Ccl26, Dglucy, Synj2bp, Dnajc12,
Uaca, Evpl, Gid4, Gm20422, Taf8, Auh, Hes7, Atp6ap1, Lrfn1, Mrc1, Kif28, Cops2, Cyp7b1, Smarcc1, Mras, Plpp6, Son, Scube2, Ly6a, H13, Il17rb, Apba1, Oas1g, Cracr2a, Ntng2,
Hnrnpc, Pard6a, Cd63, Ldlrad3, Mif, Mapda, Nbeal1, Rhbdd2, Snx3, Unc13b, Tardbp, Gabrg1, Acvrl1, Lrrc69, Kifc3, Polr3k, Gabra1, Susd4, Vwf, Tmem74, Flacc1, Trav7-6, Nvl, Srsf1, Specc1l,
Rab11a, Psd2, Pip4k2c, Trip12, Ppih, Inf2, Wwc2, Dmc1, Kcnab1, Prrc2a, Sgsh, Sharpin, Sprr2a1, Nek6, Mapre2, Hyal3, Smarcd3, Prodh, Slc18a1, Gpatch8, Mbd3, Gm10941, Arhgef16, Htr7, Pear1,
Arhgef10, Tex53, Gria1, Metap1d, Rps21, Dip2b, L2hgdh, Tmem132e, Zfp719, Cwc27, Swt1, Cnbp, Vcf2, Thbs1, Slc25a4, Kntc1, Tmem191, Tob2, Vgf, Dpf1, Triap1, Tbx5, Osgin1, Tmem181a, Rdm1,
Cks1b, Ripk2, Spef1l, Cdc14b, Psmg1, Dusp2, Mark1, Inpp5k, Syne2, BC106179, Xpot, Dpm2, Gm13283, Nudt6, Zbtb18, Or10ad1, Mmp28, Septin10, Sertad1, Pinlyp, Celf3, Ech1, Rnf7, Hnrnpu, Trim3,
Glyr1, Rpl15, Dact3, Tpx2, Acss1, Ubn2, Lhx3, Rnf123, P3h4, H60c, Mettl18, Gm13889, Egr2, Dpf3, Cimap1d, Casp1, Colgalt1, Tmem147, Lmnb2, Cdc25b, Alox15, Gfra2, Erbb4, C130032M10Rik, Spef2,
Ddx24, Cdc27, Vrk1, Cpne8, Cdx1, Gm37389, Ehbp1l1, Card19, Clca3a1, Hvcn1, Csf1, Treml2, Cp, Plxna1, Mob1b, Sptb, Mon1b, Mdp1, Anxa4, Gpatch2, Supt6, E2f7, Dmtf1, Bicd1, Map2k5,
Stk17b, Zp3, Scml2, Hoxb1, Clcf1, Itgbl1, Slc36a2, Atp6v0e, 2200002D01Rik, Grhl1, Smarcd1, Agxt, Ubxn4, Cert1, Zfp658, Bicd2, Sptssa, Syp, Ascc2, Mga, Ogfod2, Fbxo43, Ccdc74a, Lage3, Vps13a,
Pld5, Mcrip2, Ifitm10, Sstr2, Nucb2, Gorasp1, Fzd5, G3bp2, Hmgcs2, Jag2, Rubcnl, Erich5, Spef1, Scn5a, Tdg, Fer1l5, Espnl, Raet1d, Cmtm6, Smn1, Terf2ip, Zdhhc21, Six4, Fam229b, Zfp606,
Syngr1, 4930535I16Rik, Cops5, Or5k14, Trim28, Tomm34, Plekhd1, Ccdc27, Igsf5, Zbtb5, Gsg1l, Gask1b, Ulk1, Lsm8, Pla2g2a, Slf2, Kcnma1, Med26, Golt1b, Nat8f2, Atat1, Sh2b2, Ttc22, Nfatc4, Cpne9,
Gm10118, Copa, Nipsnap2, Gprin1, Lyrm1, Rbm22, Il17re, Abcc4, Asgr2, Casp8ap2, Magoh, Mnat1, Zfpm2, Bsg, Ankrd22, Zbtb7c, Sprr2g, Thap4, Myh7b, Nr2f1, Mvb12b, Gemin8, Oxr1, Vsig10, Als2,
Nt5dc3, Erp44, Cdk2ap2, Fam151b, Ndufaf6, Lmo7, Dnajc16, Scaf4, Sspn, Esam, Il4ra, Hexim1, Zdhhc23, Cfd, Rps4x, Arcn1, Smchd1, Cfap77, Tas2r143, Tmem168, Lrp2, Ier5, Stx6, Pcdh7, CN725425,
Gpc1, Llgl1, Sirt3, Hsf1, Crtac1, Anxa9, Sprtn, Coro1b, Fhl1, Slc12a5, Acvr2a, Mfap4, P4htm, Arl4c, Zik1, Ski, Ap2a1, Vasp, Osbpl11, Smim10l1, Ptprq, Tpi1, Ccdc68, Eif3h, Zfp119a,
Dppa5a, Ttc39b, A730049H05Rik, Slc6a15, Slc27a6, Itln1, Golph3, Nhsl2, Rdx, Lrrtm3, Ttll7, Stx5a, Cyp4f17, Exosc8, Cartpt, Trib3, Crtc2, Ephx1, Tmem150a, Gm5901, Hapln4, Gli2, Pcgf5, Pawr, Kif1c,
Decr2, Cilp2, C2cd2, Kif12, Gm2a, H1f5, Zfp84, Camk1, Trim30b, Cmss1, Zfp180, Rap2c, Med13, Srp14, Ss18, Itih2, Phkb, Or7a42, Hspa13, Asl, Msl3l2, Kcna4, Spr, Cyrib, Ccdc127,
Cc2d1b, Prepl, Ppp2r5c, Larp6, Sack1f, Eipr1, Kiaa0895, Mypn, Lnx2, Nuak1, Rrp8, Hmga1, Dnajc4, Hoxc4, Ca9, A030005K14Rik, Akip1, Srpk2, Cyb5r3, Zfp825, Pnpla6, Tns4, Tmem38b, Cdk19, 1700003F12Rik,
Slc25a21, Gbp9, Pcdhac1, Mthfsl, H2-T13, Vdr, Thy1, Gk, Camsap3, Cdc20, Slc10a4, Ppp1r2, Kcnq5, Zfp512b, Or6z3, Zcrb1, Coro1c, Kdm8, Upf1, Oaf, Dnaja4, Pik3cb, Commd6, Mcf2, Dock3,
Prorsd1, Ppp1r16b, Senp2, Bco1, Rreb1, P2ry1, Ppp1r3e, Gm5444, Krtap4-2, Mrpl38, Nf2, Ankmy1, Rep15, Ankmy2, Cabcoco1, Rbak, Foxn1, Hoxa4, Ylpm1, Spag5, Lurap1l, Rell2, Iqgap3, Cxcl12, Tbc1d24,
Gm3646, Spata1, Dcp1a, Tmprss11b, Nid1, Pbxip1, Hspb9, Rab12, Mbnl1, Abcf2, Irf9, Or4a47, Trbj2-4, Lactb, Ankrd37, Ppp2cb, Pik3r4, Raver2, Tpm2, Frg1, Trappc13, Gbp7, Mapkapk3, Nxph3, Cd44,
Camkk1, Garem2, Rbm48, Aldh3b2, Atp5pd, Ndufa7, Kin, Lypd5, Gskip, Brwd3, Rdh14, Gimd1, Traf2, Zfp36l3, Gfra1, Med8, Usp34, Armc7, Kcnk15, Cldn10, Cacna1s, Brinp2, Zfp777, Cpped1, Nudt13,
Bad, Wdr74, Cox10, Huwe1, Znhit2, Ndufb11, Chd9, En1, Slc38a12, Mien1, Kbtbd8, Naa15, Ankhd1, Gm11627, Trav4-4-dv10, Prr23a2, Brca1, Dcun1d3, Sgcb, Larp7, Hdac1, Zfp523, Id4, Shld2, Cdh6,
Gng2, Wrap73, Tap2, Kcne1, Gm29394, Epb41l2, Gabpb1, Irak1, Zfp273, Cinp, Alkbh8, Phlda1, Akr1b10, Rnaseh1, Art5, Pfdn6, Myef2, Col8a1, Cntnap5c, Espn, Cux2, Ccnk, Nemp1, Panx1, Six2,
Afg3l2, Slc2a4, Wdr26, Myrf, Ppp4r1, Gstm4, Rcn3, Tspan17, H2ac10, Tppp, Zfp599, Grm5, Ifng, Gabpb2, Osbp, Gtf2a1l, Tmc5, Eva1a, Gdap2, Ndufb8, Npy2r, Robo1, Mt3, Pdss2, Elp2,
Nudt7, Ebf2, Dcn, Yeats4, Abi3, Bpgm, Man1a, Foxd4, Dpep2, Spryd7, Hao2, Tmc8, Nup50l, Klk12, Cox14, Fmr1nb, Aebp1, Sh3gl1, Prpf8, Mymx, Gm19426, Usp49, Med27, Cyb5d1, Ttc7,
Hsp90b1, Golga7, Arid3a, Npr2, Lysmd1, Sec13, Abhd17b, Poc5, 4930519G04Rik, Ints1, Zbtb37, Arhgap24, Arhgap25, Cops7b, Bcl9, Or13c7c, Zbtb39, Rps6, Arl4a, Spata31e5, Tex54, Ccl11, Gm8439, Prickle2, Aldh2,
Disp1, Meioc, Evi5, Atp5f1e, Eepd1, Brpf1, Aspg, Tnfsf9, Gm28778, Hnrnpk, Bzw2, Gm11110, Tusc1, Pole4, Rnaseh2c, Fancf, Lrguk, Sh3rf2, Nanog, Ltf, Atp2c2, Tmem130, Cacna1h, Tigit, Vwa5a,
Sipa1l3, Rplp2, Steap2, Ap4b1, Aloxe3, Cdkn3, Ropn1l, Pde8b, Tstd2, Naca, Lum, Atp6v0b, Sp3, Swi5, H60b, Wdr12, Arid4b, 3110070M22Rik, Letm2, Anapc4, Cop1, Ptk6, Myo5a, Serpina3f, Ggn,
Tmem220, Zmat1, Tmem154, Dhcr7, Gjb5, Arid2, Focad, Pak1ip1, Matk, Zfp644, Timm17a, Pik3r6, Pitx3, Trim44, Pisd, Cycs, Tdh, Tmem52, Nenf, Aup1, Ctdspl2, Plce1, Slc25a14, Tcp11l1, Tnfaip2,
Zfp995, Pth2r, Gm43517, Nsfl1c, Mphosph10, Stk3, Or5al1, Ms4a10, Phpt1, Rps13, Cubn, Suco, Selplg, Hap1, Tfdp2, Ckap2, Siva1, Dhx36, Gcc2, Sars1, Slc6a4, Ddx39b, Magi3, Myh2, Pcbd1,
Noazfp, Doc2g, Prkd2, Mmp11, Gtf2h5, Syk, Atf1, Kars1, Arap3, Tmsb4x, Zfp322a, Bcar3, Tmem185b, Ecm2, Slc7a4, Bhlhe41, Rgp1, Pthlh, Ntpcr, Ankib1, Gm20441, Tigar, Cers2, Crocc, Pigz,
Eftud2, Ppp1r21, Zfp319, Pola2, Tmem117, Zfp30, Grk3, Arfgef3, Sclt1, Miox, Ppp1r37, Foxl1, Map4k4, Mrpl47, Glmp, Igsf9, Zbtb7a, Nol4, Syn1, P4ha2, Vil1, Gm21985, Nap1l5, Zyg11b, Ugt1a8,
Gnptg, Zfp511, Minar1, Pemt, Trpm3, Med25, Ruvbl1, Ces2f, Aldh1a2, Scd3, Aldh1a1, Ndrg4, Thoc7, Foxo4, Gm3667, Metap2, Ndufs1, Col27a1, Mamstr, Slc5a8, Depdc1a, Pml, Morc2a, Ucma, Zfp69,
Fmo6, Klc4, Krtap20-24, Leprot, Smim17, Brip1, Tuba1b, Alad, Drc11l, Sh3bgr, Prdm4, Arhgap18, Col17a1, Clk4, Abca4, Exosc5, Kdelr1, Impact, Psmb6, Bloc1s5, Kcp, Stxbp3, Abcd3, Zfp335, Ecsit,
Prmt2, Lrrc47, Arap1, Mrpl27, H2-T22, Tpst2, Kctd1, Nkx6-3, Gpr146, Pigv, Acsbg3, Celsr2, Scnn1g, Kdm5b, Aasdh, Hes1, Bag6, Ilrun, Nkx1-2, Sapcd2, Psenen, Cyp2j5, Sh3bp1, Smarcb1, Thbs3,
Marchf10, Nudt3, Prag1, Pds5b, Gfap, Drap1, Pcdh18, R3hdml, Leng9, Rad9a, Atosa, Glis1, Slc35a4, Fgf3, Retreg2, Il19, Tmtc4, Col4a3, Ca10, Ddx20, Fanca, Malsu1, Tsga10ip, Zmym5, Slc30a7,
Smg9, Zfp787, Pnpla1, Cox15, Unc13d, Cfap74, Ccr6, Ncbp3, Mief2, Marchf5, Lrrc3c, Mmgt2, Trim34a, Dpt, Taf6, Igkv5-37, Cox7a1, Hid1, Erich2, Zfp871, Jazf1, Cnot7, Nmbr, Spata13, Ndufa10,
Gemin4, B3gnt8, Pin4, Il27ra, Rpap1, Gm14410, Msln, Mael, Iqub, Samtor, Nthl1, Fancg, Reln, Ap3m2, Plekha3, Hspa12a, Ado, Bola2, Fkbp14, Derl3, Gnptab, Gpr155, Dnah9, Golga2, Ctnnbl1,
Gclc, Slc29a2, Tmprss11a, Efcab9, Acsbg1, Ogn, Ndufa8, Dusp26, Saysd1, Zfp54, Usp18, Abhd5, Slc7a14, Gm14403, Hoxc5, Chmp4b, Spata33, BC035947, Gca, Actr3b, Zdhhc16, H2-T23, Elavl3, Srxn1, Tmem176b,
Barx2, Cyp26b1, Serpinb5, Gsta4, Tmem127, Ppp1r12a, Hs3st3b1, Fxyd5, Acer1, Lag3, Atp2b2, Smg8, Cd52, Litaf, Ccdc191, Kcnj2, Rbpjl, Zhx2, Zfp1007, Gprc5b, Ngdn, Ppfia1, Txlng, Mzf1, Eif5,
Rps6ka4, Sf3b6, Adam30, Washc3, Zbtb42, Ube2e3, Trgv7, Nudcd3, Sdad1, Rmdn2, Arhgef10l, Stx7, H2ax, Cpne7, Evc2, Fibin, Klf7, Sox4, Zbtb26, Srrd, Chka, Hacl1, Noc3l, Izumo1r, Glod5,
Ptpn14, Hipk1, Casq2, Dppa3, Tent5c, Bcas3, Tmbim4, Irak4, Tbcd, Tsku, Atp11b, Ift74, Rdh11, Akr1b1, Lims2, Brd3, Entpd8, Dusp28, Zfp740, Tars1, Gm10654, Maml1, Jmjd1c, Clcn3, Gstm6,
Efna1, Sstr3, Hus1b, Npr1, Thrap3, Cep128, Vcpip1, Barhl1, Wnt7b, Maskbp3, Rsf1, Dhfr, Gbp4, Wnt8a, Galnt18, Fbxo10, Trpc4, Nrep, Syt9, Ube2f, Gripap1, Poglut1, Gal, Alppl2, Cdc6,
Ttc19, Gpr153, Cramp1, Slc30a6, Gm42878, Boc, Ywhae, Zfp942, Stradb, Sgip1, Gm10964, Actr1b, Sel1l2, Rhoc, Fam193a, Dyrk2, Eif4a1, Col2a1, C1galt1, Agtpbp1, Tbc1d9b, Acaa1b, Mtarc2, Angptl3, Zfp451,
Ube3c, Zfp462, Lmo1, Cabp7, Sncg, Mtnr1a, Cmc4, Elovl7, Rac3, Psmb5, Gm17349, Ube2q1, Zfp800, Mc5r, Ppp3cb, Gm10308, Ogfod1, Atp5f1c, Areg, Mff, Prcc, Bbx, Slc35d3, Glt1d1, D2hgdh,
Srrt, Nectin4, Eri1, Plxnb1, Rbp7, Ephb1, Mageb3, Thsd7b, Hat1, Tac1, Slc17a5, Usp5, Vmn1r13, Ugt2b34, Tmem160, Tigd4, Slc25a31, Ska1, Nxpe3, Efcab6, Crnn, Mesd, Kank4, Adprh, Col8a2,
Trmt10b, Arhgef39, Zfp280c, Zfp503, Mmp19, Ostm1, Nat8l, Mtarc1, Wfdc5, Tnfsf10, Zbtb9, Plekhh1, Parp12, Pianp, Fbxl5, Apoc3, Ubxn7, Slco4c1, Fcrl5, Sin3b, Sergef, Ergic1, Ndc1, Mgat4f, Ophn1,
Rnf213, Sun1, Rpl9, Txnrd1, Arhgap23, Slc9b2, Trbj1-3, Urb2, Tbrg1, Cckbr, Cln5, Tex264, Il22, Ttyh2, 5730507C01Rik, Lrrc10b, Spg21, Acaa1a, Mrps2, Adamtsl1, Zfp747, Mprip, Zc3h15, Rnf183, Txndc17,
Ift20, Plcd1, Sanbr, Chchd6, Usp47, Cxcl11, Snu13, Xylb, Slc33a1, Stx11, Mrpl1, Msh4, Pggt1b, Zfp1006, Fgf9, Bmpr1a, Nr1h5, Dcaf5, Milr1, Prelid3b, Dock5, Samd1, Garin1b, Psmd11, Brms1,
B3glct, Popdc2, Tmem132d, Map3k7cl, Lypd1, Col6a6, Ccdc87, Lkaaear1, Ap1s1, Zbtb2, Gm49486, Cd300c, Sdf2, Fhod1, Phospho2, Tefm, Tmem69, Sspo, Zfp46, Or51ai2, Elfn1, Zer1, Dbndd2, Col26a1, Galnt4,
Guf1, Trnt1, Eif1b, Vsnl1, Ms4a8a, Cebpa, Scrib, Emsy, Zfp788, Nol8, Ecel1, Sgcd, Nudt5, St6galnac3, Mucl3, Tlcd1, Atf2, Pcbd2, Pih1d2, Dmxl1, Prdx1, Dzip3, Tshz2, Zfp760, Nde1,
Cdc37l1, Urad, Atp6v0c, Raet1e, Top3a, Ndufs8, Rab11fip1, Gm19684, Polh, Ctnnbip1, Alyref2, Igfbp2, Phldb3, S100a2, Gemin6, Tmf1, Pgd, Dazap2, 2310022A10Rik, Zfp952, Enkd1, Mrpl44, Slc37a2, Calcr, Kif21a,
Gorasp2, Brme1, Lsm14b, Smtn, 2700049A03Rik, Ighv1-78, B4galnt1, Pcdh10, Mical2, Ppp1r18, Cept1, Chaf1a, Ubqln4, Amd1, Klb, Pmepa1, Irx5, Uba2, Trrap, Myo7b, She, Nubp1, Gldc, Adgra2, Cngb1,
Cldn22, Ptch2, Ppp1r3d, Misp, Ifngr1, Slc16a11, Opa3, Wnt10a, Trhde, Mrps9, Tox3, Ccsap, Fam174a, Rlbp1, Rpl34, Cpn2, Layn, Rftn2, Ehmt2, Pigk, Zfp93, Plscr4, Fam32a, Gm28041, Ms4a4b,
Pycr1, Inpp5e, Slc35f3, Phkg1, Araf, Creb1, Prcp, Plbd1, Gm3404, Foxa2, Aldh6a1, Slc25a13, Mpzl1, Mylk4, Ambra1, Atp4a, Cdh11, Apela, Cnn1, Mlip, Commd9, F2, Fam114a1, Mapkbp1, Eeig1,
C1s2, Trgj3, Acap1, Adamtsl4, Kantr, Lrrc17, Rela, Pea15a, Get1, Shisal2b, Ntrk3, Eif3b, Ogdhl, Wfdc21, Vac14, Zic1, Spg7, Cfap300, Mad2l1bp, Dars2, Polr3c, 2310061I04Rik, Zfp687, Amt, Sir2l1,
Tbc1d31, Mcm3, Siglech, Cd274, Bcorl1, Fam120c, Igf2bp1, Lrrc32, Tfap2c, Cbfa2t2, 9130008F23Rik, Ccdc82, Bpifb2, Rnaseh2a, Dact1, Idh2, Tbkbp1, Sned1, Lrrc8b, Aldh1l1, Cfap36, Kif18b, Ubn1, Pask, Shc1,
Tekt3, Prkag3, Mdm4, Cyb5rl, Thpo, Niban2, Trpm5, Gfod1, Rock1, Gm6133, Susd1, Acp1, Dst, Mcm2, Smcp, Hk2, Chmp2a, Hbb-y, Hsp90aa1, Rbm15, Sfxn3, Sf3b2, Ift46, Asah1, Nkx2-1,
Itpk1, Ccdc25, Zfp275, Nlrx1, Paqr7, Pfdn4, Poldip2, Epha10, Hagh, Ncoa5, Mkx, Hr, Gna13, C2cd4c, Ap5z1, Map2k7, Ppox, Tyw5, Cad, Gtf2e1, Imp3, Mtnd5, E2f8, Arhgef17, Gfra3,
Mtfp1, Fbxw11, Rdh16, Egflam, Gm973, Cidec, Rnps1, Top6bl, Fntb, Rgs8, Pdha1, Wdr83, P2rx4, Ido1, Polr2m, Ogg1, Tmem60, Abcb7, Lsr, Bckdha, Smim20, Pgf, Pcyt2, Abcc1, Kif22,
Sema7a, Lrch1, Lhx6, Pitpna, Eef1akmt4, Krtap2-20, Slc26a2, Neurl4, Ccny, Kpna3, Dock9, Trav12-2, Grin2a, Gramd1c, Aadac, Perm1, Trim30a, Micos13, Bptf, Pkmyt1, Lamb2, Tmed9, Tacc2, St3gal6, Gng10,
Or52b4i, Mipol1, Msrb1, Eif2d, Clybl, Dcdc2b, Bap1, Chd4, Rspo3, Abi3bp, Nek3, Dgat2, Mpv17l, Selp, Cryab, Rab6a, Sez6l, Fxyd7, Atoh7, Wdfy2, Ttc21a, Rhbdf2, Mapk3, Ptgir, Rps18-ps6,
Star, Prss55, Itga9, Ccdc187, Med1, Cdc16, Nrbp1, Lingo2, Pias1, Ces1b, Vtcn1, Tchhl1, Tnrc6b, Ascl2, Eif1a, Camkmt, Zranb2, Dsc2, Gm9958, Mblac2, Cabyr, Hoxa11, Ptx3, Ankrd10, Phf19,
Esrrg, Nupr1, Slc37a4, Pitpnc1, Aunip, Hmgn3, Ssb, Mysm1, H2bc27, Arhgef12, Cdin1, Fbxw5, Jak3, Nt5e, Arhgap4, Gm43720, Ism1, Wnt11, Isoc2b, Psmd3, Klhl2, Dll1, Tbl3, Clic5, Meis1,
Drc10, Snca, H2ac12, Zeb1, Adgrl2, Ptp4a1, Hnrnpab, Fnta, Ccdc202, Tubg1, Lpin3, Nfe2l2, Trim8, B3galnt2, Cbx2, Tmed6, Helb, Fap, Rnf6, Insyn1, Best1, Pknox1, Ttn, Pabpc4l, Prr14l,
Dync2h1, Zfp770, Dexi, Fam186a, Ppp2r2a, Sec23ip, Csde1, Dpagt1, Cxcr2, Arpp21, Stag1, Tnfrsf23, Cntn2, Ifi204, Nol9, Ak4, Slc39a14, Cr1l, Plac8, Arrdc3, Apoa1, Cnot8, Fermt1, Alg14, Prnp,
Sprr3, Sostdc1, Bag4, Midn, Ninj1, Taf11, Qars1, Trmt11, Fbn1, Abhd2, Xndc1, Pip, Ess2, Shfl, Zfp35, Rabgef1, Smpd5, Adra1b, Cox6b2, Kif16b, Thtpa, Gpr63, Rag2, Tex10, Terb1,
Trpm4, Acvr1, Nckipsd, Palld, H1f2, Dmrt3, Igsf23, Skil, Tlr9, Slc9a6, Actn4, Cryga, Zfp763, Pou4f1, Rrbp1, Tmem65, Dnal1, Sh3pxd2a, Grm2, Mfn1, Ifi30, Cxcl5, Ppil6, Col5a3, Tenm3,
Fign, Mns1, Elf3, Slc35d1, Qprt, Dse, Tmem198, Snapin, Cntln, Rab3a, Man2a1, Tuba8, Kcnb1, Or4k47, Cdh24, Cdk13, Mfsd8, Tma7, Nup188, Gm42957, Sema4g, Zmynd12, Carns1, Fxyd3, Mettl6,
Asph, Spag1, Piezo1, Igf2bp2, Rbm45, Cd34, Ccnjl, Slc25a15, Ripor2, Trim11, B4galt2, Syne3, Mdm2, Galr3, Stk16, Nol12, Igf1r, Tm7sf2, Tmem205, Cd59b, Eif2b5, Timm44, Eif5a, Klk5, Umps,
Btrc, Mast2, Baiap2l2, Gga1, Plpp4, Ascc1, Ap1ar, Pick1, Rnf135, Zfp266, Krt32, Napa, Rilpl1, Smarcd2, Slc2a6, Josd1, Arhgap17, Gm17409, Hdac4, Plppr5, Kcnt2, Cep170, Pum3, Sntb1, Abraxas1,
Rnase10, Gtf3c3, Csrnp1, Mgat1, Itga2, Ncln, Banf2, Zbtb47, Nmd3, Ccdc174, Ror2, Apol6, Pum1, Cdc14a, Col5a2, Mmd2, Tmed8, Papolb, Tktl2, Amotl1, Tsr2, Tmeff1, Ccdc186, Pik3c2b, Trim36,
Elovl4, Zkscan1, Ggnbp2, Mpp2, Tbc1d7, Mlph, Spsb2, Serpinh1, Map9, Arpin, 3300002I08Rik, Timp4, Hddc3, Chid1, Socs5, Prr36, Hmgcll1, Prrx2, Cep350, Ap3d1, Dlg3, As3mt, Arpc1a, Shq1, Il1rl2,
Dis3l, Mrpl52, Syt6, Cnppd1, Utp14a, Sh3d19, Eif1ad, Fbxo22, Epo, Slc4a5, Mpv17l2, Gaa, Serpina12, Tnfsf13, Sirt7, Sybu, Rps6kl1, Gm10644, Hnrnpdl, Tmem108, Akirin2, Ctsg, Stx4a, Cenpw, Ms4a6d,
Snrpd3, Mvk, Adarb1, Ch25h, Dnajc2, Gpi1, Pym1, Gfpt2, Ptbp2, Acox3, S100a14, Rsl24d1, Cdc50a, Nuak2, Ldah, Cwc25, Anapc16, Mbip, Rae1, Kpna2, Clstn2, Rnf227, Arhgap22, Recql4, Adgrg6,
Entpd5, Qtrt2, Kdr, Inpp1, Rassf4, Ero1a, Gls2, Cpt2, Mtco1, Psmb1, Prkg2, Impa2, Serinc1, Sult2b1, Mgat4e, Npat, Rpl22l1, Plekhg6, Ube2w, Foxp1, Mttp, H2ac22, Upp1, Rps10, Hey2,
Junb, Plekha6, Cimap1a, Fgd2, Fank1, Mrps31, Aif1l, Cd2bp2, Tcam1, Ppm1l, Frzb, Rmdn3, Selenop, Hoxb2, Ablim1, Atp6v1h, Shisal2a, Mif4gd, Nfkbil1, Anp32a, Sec61a1, Rbm10, Nbn, Plppr3, Spata31d1e,
Sem1, Fam167a, Cdc42, Aqp5, Anks1, Efl1, Ifi202b, Fzd10, Med20, Qsox2, Pole2, Mapk13, Hyi, Fbxl14, Veph1, Timm8a2, Fam222b, Ppp1r13b, Clhc1, Tmem17, Ripor3, Clca1, Bmp1, Zfp971, Ap1g2,
Plekhg5, Cideb, Nudt18, Acad11, H2-T5, Xk, Spink5, Qtrt1, Slc1a7, Psg16, Atp5f1a, Gpr108, Ccn1, Rasgrp3, Galnt6, Kif3b, Cfap119, Nhlrc1, Taf9b, Khdrbs3, Polrmt, Ssr2, Aars2, Cog5, Tor2a,
Ndufb9, Thada, Zfp677, Or12e14, Tspan2, Pkp3, Riox2, Lrrc75a, Fuom, Serpinb6a, Tex46, Ddx46, E4f1, Myb, Heph, Ebi3, Siah1b, Msl1, Mycbpap, Tnfrsf13b, Atp5pb, Zyg11a, Pip5k1a, Spaca6, Anxa2r2,
Nptn, Lnx1, Dnd1, Izumo4, Mybpc2, Tspan8, Tomm6, Pmel, Sys1, Ndufa6, Kctd8, Zbtb4, Epb41, Lrrc74b, Grep1, Klhl11, Ckmt1, Rgs10, Glmn, Capn9, Zc3h13, Myo15a, Rexo5, Sdhaf3, Supt3,
Crtc1, Prss36, Mettl26, Cmtr2, Htatip2, Rccd1, Klhl40, Armc5, Zbtb8os, Ap2b1, Vmn1r192, Artn, Lpar5, Slain2, H1f3, Brd2, Adipor2, Keap1, Or8b53, Naaa, Hook2, Dhx9, Lrch3, Slc4a10, Mcoln3,
St3gal3, Ssh3, Dclk1, Kif18a, Strbp, Rpl3, Nadsyn1, Abtb2, Egln3, Arfrp1, Hsd17b14, Aplf, Shkbp1, Ulbp1, Hsbp1, Atp2b4, Etl4, Mat2b, Pik3r3, Hexb, Ankle2, Ciao2b, Mta1, Grhl3, Zfp784,
Draxin, Zfp933, Bpifc, Chmp3, Thap1, Galr2, Prkrip1, Zfp961, Tmem8b, Mrpl36, Ankrd50, Irgq, Vta1, Nudt9, Rpl28, Lypd6b, Nat3, Mier3, Tpp1, St8sia6, Krtap19-4, Pdpn, Saa4, Gdf9, Htr4,
Susd6, Ube2d2a, Muc1, Kpna7, Eif4ebp1, Uggt2, Macf1, Alyref, Cox6a1, Hhex, Scrn3, Pcbp3, Hexd, Psmb2, Dpp8, Sfrp4, Pagr1a, Lypd4, Tekt2, Chrna1, Slc18a2, Nhlrc3, Sdr39u1, Kcnab3, Tada2a,
Adgrg4, Twf2, Dzip1, Zfp345, Or5k1, Ccnt2, Casd1, B3galt6, 1110004F10Rik, Gm9776, Prkaa1, Wnt5a, Rtkn, Thsd7a, Smtnl2, Ccdc150, Ca3, Rhno1, Col11a1, Pdk4, Atg12, Mpdz, Gcat, Dapp1, Zscan20,
Spsb4, Zfp593, Tom1, Gtpbp4, Lamb3, Hs6st2, Nabp2, Tarbp1, Arsj, Deup1, Sgca, Cog2, Tspan15, Bmi1, Lpl, Deptor, Ptpn21, Ubald1, Syt2, Got2, Gm20521, S1pr5, Elapor2, Atpsckmt, Bnipl,
Serpinb9b, Usf3, Lypla2, Arhgap44, Or2av9, Atp6v1e1, Ctnna1, Nampt, Dusp11, Ufsp1, Shisa6, Zfp94, Pgr, Tmbim6, Edf1, Washc1, Mocs3, Ddx23, Yipf5, Oscar, Slc38a2, Caskin2, Eid2b, Orm1, Itgb1bp1,
Alox5ap, Prrt2, Ces3a, Selenok, Cltc, Ccndbp1, Trgv4, Pdcd7, Trp53rka, Ranbp3, Fam171a1, Ppara, Mob3a, Neto1, S1pr3, Kcnj11, Apol7c, Zpbp2, Lmf1, Rasa3, Ercc3, Dynlt3, Sp1, Gna14, Pcdh9,
Fmo13, Tssk6, Trp53inp1, Plin5, Dnajb9, Haspin, Kcna7, Slc38a7, Epop, Bmp6, Coro6, Aacs, Ddx51, Ccp110, Tctn1, Slc61a1, Icam5, Dnpep, Hs3st6, Sox8, Mybbp1a, Cry1, Mafk, Gm5105, Mrpl3,
Sirt4, Alpl, Myh3, Muc4, Yipf2, Fhl3, Prx, Epb41l1, Rln1, Hspb7, Tfb1m, B930094E09Rik, Ankrd28, Gbf1, Rhobtb2, Cep112, Tbx3, Riok1, Cenpo, Cnga4, Tmco4, Selenot, Akap5, Zfp641, Trbv1,
Melk, Pdcd2, Mettl9, 5730522E02Rik, Ccdc97, Rpl31, Caap1, Nrxn3, Vmn2r108, Rasal1, Cd151, Cryzl2, Adnp, Pitx1, Dut, Retn, Actl6b, Kcnk12, Clcn6, Fosl2, Gm10722, Cntn4, Flna, Psmc5, Trp53inp2,
Klhdc10, Gm37988, Ddx19b, Slc1a6, Entpd2, Trappc1, Tmem132c, Fhit, Ttc14, Ggps1, Rpl12, Lzts2, Bcl2l12, Cdk8, Rps3a1, Rab25, Igkv4-71, Nprl3, Gm21411, Pepd, Tatdn3, Nkain4, Vwa1, Kdm5a, Map7d1,
Mtr, Casp3, Vps18, Nlk, Idh3g, Snf8, Serpinb7, Ttc36, Ppp4r3b, Fyn, Psen1, Gnas, Mrpl40, Gap43, Col1a2, Fndc3b, Spindoc, Tmem121, Gabrb2, Cep83, Nlrp5, Agap3, Cited2, Prrt1b, Nfkbib,
Rnf216, Thoc1, Arhgap39, Gne, Ddit4l, Kbtbd3, Wdr37, Qpctl, Them7, Ilk, Nkiras1, Mier1, Rxra, Lbhd1, Nrg2, Hecw2, Tbc1d2b, Ftsj3, Atp7b, Zic5, Bcl2l11, Arhgap33, Mcph1, Nifk, Ramac,
Wdr41, Mitf, Zfp317, Bbip1, Casp4, Spata46, Tnik, Bod1, L3mbtl2, Miga1, Ube2j1, Sox21, Adam9, Pfn1, Zfp950, Mtmr12, Alkbh1, Noct, Utp4, Cfap69, Spata31f1a, Gucy1b2, Slc25a32, Zfp981, Sorbs1,
Picalm, Txndc5, Tmem125, Jak1, Kbtbd6, Lrrc2, Hycc2, Cbln2, Nat8f1, Casz1, Sri, Mamdc2, Ninl, Entr1, Pde3b, Krt23, Crip3, Rfx6, Mtch1, Usp19, Lox, Dnajc28, Nrip3, Oas1c, Plin4,
Cimap2, Thrb, Tmem231, Fkbp1b, Lrriq1, Vwa3b, Mta2, Pdgfc, Ttyh1, Styxl1, Niban1, Tpbg, Mkks, Clstn3, Pet100, 9030624G23Rik, Ankrd35, Cdk10, Top2a, Rtp4, Cstb, Krtap28-13, Bbs10, Wwtr1, Gpr17,
Lyz3, Cep131, F5, Cxcl13, Isy1, Tlk1, Nptxr, Sncb, Cfap70, Hlx, Asxl2, Dnajc5g, Wac, Kmt2b, Prr29, Fstl3, Dnajb2, Rtl3, Rph3al, Rilp, Osgepl1, Arel1, Pcsk5, Zfp746, Pex6,
Krt14, 4930558K02Rik, Pyurf, Snx8, Rab3d, Prep, Zfp595, Ppp2r1b, Cebpz, Timm9, Birc6, Usp31, Uckl1, Siglecl2, Birc7, Miip, Farp1, H2bc21, Glis2, Sik2, Ccng1, Tkt, Btbd10, Rpn2, Aamdc,
Spred3, Wdfy3, Catsper4, Acmsd, Ap1g1, Mpp7, Klhl21, Cyb561, Timm23, Wbp2, Nudt17, Mtrex, Aatk, Hipk2, Slmap, Sdhc, Zfp146, Rsrc1, Gm10961, Sec63, Htr6, Gbp5, Gsdmc, Oas1a, Fnip1,
Pacsin3, Slc22a17, Cygb, 9030612E09Rik, Slc35e1, Aipl1, Dph5, Fkbp8, Fundc1, B3gnt3, Scamp4, Eif4ebp2, Cuta, Dpyd, P2rx5, Rida, Dars1, Shmt1, Lhx9, Hcn3, Lcmt2, Gimap8, Or5ak20, Or8s5, Secisbp2,
Klf4, Cyb5a, Fmn2, Slc39a3, Tnnc2, Ly6g6d, Sympk, Zfp354b, Skic8, Ang, Tpd52, Pheta2, Unc79, Kmt2d, Gm42791, Fuca2, Ghrl, Senp3, Sub1, Gzf1, Cdhr18, Foxl2, Tiam2, 2410002F23Rik, Ptcd2,
Ints6l, Septin3, Nudcd1, Zfp318, Ccin, Gmps, Ccl7, Nkd1, Grpel1, Zfp326, Bcs1l, Itgb3bp, Pou5f1, Hmbs, Psrc1, Rab1b, Slc49a4, Fadd, Zfp128, Med28, Lamtor2, Cdx4, Bank1, Isca1, Ppip5k2,
Nova1, Zfp941, Cdk18, Bmp2, Parvb, Lrrk2, Slc75a1, Slc68a1, Mtmr14, Tpgs2, Cstdc2, Eps8, Rai1, Jcad, Actr3, Rbfox1, Rasgef1c, Celf4, Vps33a, Rhoa, Blnk, Pofut1, Rassf3, Cdkn2b, Tes,
Rpsa, Bpnt2, Slc18a3, Rsrc2, Fndc4, Meiob, Hmgn2, Eml2, Wdr33, Grip2, Tlr5, Mrpl23, Mapkapk2, Afap1l1, Serping1, Sart1, Fermt2, Gtpbp6, Btg2, Twsg1, Gm9925, Efna3, Sdr9c7, Tspan9, Nav1,
Etv1, Tmem200b, Ckap4, Atp6v1g1, Trappc10, Gm19965, Smim10l2a, Anxa11, Zmynd10, Tgfbi, Rnf167, Pink1, Glo1, Epm2aip1, Inpp5b, Cep295, Tsen34, Klhl36, Rhebl1, Sptlc2, Chmp5, Zfp598, Capn11, Cd27, Tmem100,
H2-Q4, Iftap, H6pd, Myot, Rc3h2, Klhl23, Parp6, Ppid, Rpl18, Dlg4, Lrp4, Slc41a2, P2ry14, Mov10, Pak1, A3galt2, Pla2g7, Kpnb1, Cyfip1, Psmf1, Serac1, Slc13a5, Ptpn22, Iglc4, Usp25,
Mterf4, Reep5, Tia1, Rbm14, Tasor, Upk1b, Zfp382, Rgs3, Nnmt, Zfp423, Reck, Dusp16, Rassf2, Trpc1, Lratd1, Il15ra, Soat1, Septin9, Tfr2, Tnni3k, Mok, Rmi1, Maea, Kcnk2, Chordc1,
Gpatch1, Zfp507, Dkk3, Eif4e3, Gm17324, Ddx56, Elovl6, Usp4, Utp15, Dpf2, Iba57, Dele1, Wrn, Lin37, Rab3b, Lingo4, Lxn, Chrnb2, Rbm12b2, Limd2, Lrrcc1, Acot12, Syncrip, Lrrc24, C3ar1,
Ripk3, Scyl2, Zfp1003, Irf2, Psmd13, Ahcyl1, Rhbg, Phf5a, Tbc1d20, Paip2b, Thra, Mfsd2a, Tmem50b, Mmrn2, Cdca5, Atxn7l2, Napg, Klhl41, Gas2l3, A930003A15Rik, Eif2s3x, Mgam, Ephx2, Otx1, Zfp473,
Tcfl5, Sema3d, Synj1, Ndor1, Spata21, Tspan1, Spata31d1b, Gabra4, Ttc39a, Stard4, Arl6ip1, Gpr3, Vmn1r212, Hjurp, Rasa2, Trbj1-5, Utp14b, Cfap61, Fgf5, Gm10382, Amn1, Igtp, Ffar4, Ginm1, Nod2,
Pdlim4, Ralgps1, Akirin1, Pinx1, Ilf3, Fdx2, Cyth4, Kcnu1, Rbp4, Krtap12-20, Fbxl2, Ccdc13, Rapgef2, Ablim3, Serinc4, Fen1, Lin52, C1qtnf4, Fgd4, Dda1, Sncaip, Arhgap35, Pgghg, Tsc22d1, Pla2g1b
